Gene list: negative regulation of cyclic nucleotide metabolic process
Species: Homo sapiens
Database: Harmonizome dataset GO Biological Process Annotations
Description: Any process that stops, prevents, or reduces the frequency, rate or extent of the chemical reactions and pathways involving cyclic nucleotides. (Gene Ontology, GO_0030800)
Link: http://amigo.geneontology.org/amigo/term/GO:0030800
Set type: biological process
Association: gene-biological process associations from curated gene annotations
Measurement: association by literature curation

Genes (38):
HTR1E, GABBR2, DRD3, EDNRA, DRD4, DRD2, AKAP6, P2RY13, EDNRB, GALR2, GALR3, PRKCA, APLP1, GPR87, OPRM1, HRH4, ADRA2A, PALM, GRM2, NPR3, NPY2R, GNAI2, GALR1, SSTR4, PDE2A,
GRM8, EDN1, GRM3, GABBR1, EGLN1, HTR1B, NHERF4, MAPK7, HRH3, CCR2, LTB4R2, GNAI3, GRM7
